Organism: Homo sapiens
Source: Human Protein Atlas

Genes (11):
- CYP11B2 (cytochrome P450 family 11 subfamily B member 2)
- HSD3B7 (hydroxy-delta-5-steroid dehydrogenase, 3 beta- and steroid delta-isomerase 7)
- HSD3B1 (hydroxy-delta-5-steroid dehydrogenase, 3 beta- and steroid delta-isomerase 1)
- CYP21A2 (cytochrome P450 family 21 subfamily A member 2)
- PBX1 (PBX homeobox 1)
- FDX1 (ferredoxin 1)
- CYP11A1 (cytochrome P450 family 11 subfamily A member 1)
- CYP11B1 (cytochrome P450 family 11 subfamily B member 1)
- STAR (steroidogenic acute regulatory protein)
- HSD3B2 (hydroxy-delta-5-steroid dehydrogenase, 3 beta- and steroid delta-isomerase 2)
- CYP17A1 (cytochrome P450 family 17 subfamily A member 1)

Gene class: Steroidogenesis
